Organism: Caenorhabditis elegans
Source: Alliance of Genome Resources disease annotations
Evidence codes: IEA electronic annotation

Associated genes (1):
- daf-2 (Insulin-like receptor subunit beta;Protein kinase domain-containing protein;receptor protein-tyrosine kinase): implicated via orthology, IEA based on INSR (Hsa), Insr (Mmu)

Disease: Donohue syndrome
A syndrome that is characterized by protuberant and low-set ears, flaring nostrils, thick lips, enlarged secondary sex organs and overwhelming insulin resistance and has material basis in mutation within the INSR gene causing abnormalities in the insulin receptor.
Identifier: DOID:0050470
Synonyms: leprechaunism; leprechaunism syndrome
Parent terms: is a autosomal recessive disease; is a syndrome; is a Multiple Abnormalities; is a Craniofacial Abnormalities; is a diabetes mellitus
